# PD182511

Organism: Homo sapiens
Source: Probes & Drugs

Targets (15):
- CHUK (component of inhibitor of nuclear factor kappa B kinase complex): cellular pActivity 6.0
- CSNK2A1 (casein kinase 2 alpha 1): biochemical pActivity 5.7
- CSNK2A2 (casein kinase 2 alpha 2): biochemical pActivity 5.7
- CSNK2B (casein kinase 2 beta): biochemical pActivity 5.7
- PRKCA (protein kinase C alpha): biochemical pActivity 4.82
- PRKCB (protein kinase C beta): biochemical pActivity 4.82
- PRKCD (protein kinase C delta): biochemical pActivity 4.82
- PRKCE (protein kinase C epsilon): biochemical pActivity 4.82
- PRKCG (protein kinase C gamma): biochemical pActivity 4.82
- PRKCH (protein kinase C eta): biochemical pActivity 4.82
- PRKCI (protein kinase C iota): biochemical pActivity 4.82
- PRKCQ (protein kinase C theta): biochemical pActivity 4.82
- PRKCZ (protein kinase C zeta): biochemical pActivity 4.82
- PRKD1 (protein kinase D1): biochemical pActivity 4.82
- PRKD3 (protein kinase D3): biochemical pActivity 4.82
